Gene set: PMC6927934 F6
Species: Homo sapiens
Database: Enrichr library PFOCR Pathways 2023
Study: PMC6927934
Set type: genes read from a pathway figure of a published paper
Resource: https://pfocr.wikipathways.org/

Genes (22):
BUB3, CDC6, CDK1, CS, CENPB, CENPE, CDC25A, SKP2, INCENP, CDK2, CENPF, MIS12, PMF1, DSN1, CDC14A, PLK1, BUB1, APC, RASSF1, NSL1, CDC20, CENPH
